glycine betaine biosynthetic process
Escherichia coli K-12, Gene Ontology annotations

The chemical reactions and pathways resulting in the formation of glycine betaine, N-trimethylglycine.

Identifier: GO:0031456
Synonyms: glycine betaine anabolism; glycine betaine biosynthesis; glycine betaine formation; glycine betaine synthesis; N-trimethylglycine biosynthesis; N-trimethylglycine biosynthetic process
Parent terms: is a amino-acid betaine biosynthetic process
Aspect: biological process
Evidence codes: IBA biological aspect of ancestor

Genes annotated directly (1):
- betB (betaine aldehyde dehydrogenase): involved in, IBA
